Organism: Homo sapiens
Source: Harmonizome dataset GeneRIF Biological Term Annotations
Set type: biological term
Association: gene-biological term associations from literature-supported statements describing functions of genes
Measurement: association by literature curation

Genes (176):
ABCB1, ABCB5, ABCE1, ALKBH3, ARVCF, ASCC3, ATM, ATR, ATRX, ATXN2L, AXIN1, BLM, BRCA1, BRCA2, BRIP1, CARD11, CCNB1, CCNT1, CDC45, CDC6, CDC7, CDK1, CHD3, CHD4, CHD5,
CHD7, CHEK1, CHEK2, CHTOP, CTCF, CTNNB1, CWC22, DAZAP1, DCP1A, DDX11, DDX17, DDX21, DDX25, DDX39A, DDX39B, DDX3X, DDX3Y, DDX42, DDX43, DDX5, DDX50, DDX56, DDX59, DDX6, DDX60,
DHX15, DHX29, DHX30, DHX32, DHX36, DHX58, DHX8, DHX9, DICER1, DMPK, DNA2, EGFR, EIF2AK2, EIF4A1, EIF4A2, EIF4A3, EIF4B, EIF4E, EIF4G1, EIF4H, ELAVL1, EP300, ERCC2, ERCC3, EXO1,
FANCC, FBH1, GCA, GTF2H4, H2AX, HELQ, HFM1, HNRNPA1, HNRNPA2B1, HNRNPH2, HNRNPUL1, HNRNPUL2, HSP90AA1, IFIH1, IFNA1, IFNB1, IGHMBP2, INO80, KAT2B, KAT5, KCNH7, LIN28A, MAD2L1, MAPT, MAT1A,
MAVS, MBD2, MCM2, MCM4, MCM7, MDM2, MIR128-1, MOV10, MRE11, MUC1, MUS81, NAV2, NEIL1, NFKB1, PCNA, PIF1, PMS2, POLA1, POLB, POLD4, POLR1A, POT1, PRKRA, PRPF8, RAD51,
RBM5, RECQL, RECQL4, RECQL5, RIGI, RPA1, RTEL1, RUVBL1, SETX, SMARCAL1, SNRNP200, SOCS1, SRA1, SRCAP, SRSF1, STAU1, STAU2, SUB1, SUMO2, SUMO3, SUPT16H, SUPV3L1, TEP1, TERC, TERF2,
TERT, TKFC, TLR4, TLR7, TNFSF10, TOP1MT, TOP2A, TOP3A, TP53, TP53BP1, TRAFD1, TRRAP, TWNK, UBE2I, UPF1, UPF2, UPF3B, VEGFA, VPS72, WDHD1, WRN, XRCC5, XRCC6, ZC3HAV1, ZIC2,
ZMAT3

Gene list: helicase
